mantle zone of r4BM
Mus musculus, Enrichr library Allen Brain Atlas

Set type: genes expressed above or below the brain average in a brain structure
Resource: http://www.brain-map.org/

Up-regulated or higher (301):
Elmo3, Fbxl21, Mcm3, Mtbp, Smtnl2, Ephb3, Mgat5, Ethe1, Fam124b, Cldn8, Lif, Pdgfrl, Zfyve9, Insl5, Emilin2, Mfsd6l, Fbxo17, Zfyve19, Galnt1, Hoxb5, G6pc1, Hmgcs2, Snap91, Zdhhc12, Miga1,
Frmpd4, Nlrx1, Slc38a4, Hrh1, Tsfm, Slc17a2, Btn1a1, Myo1c, Zyx, Zfp217, Ppcs, Etv6, Or52d1, Gpha2, Ermp1, Ryk, Efhd1, Cdh7, Efnb1, Slc20a1, Adamdec1, Kank4, Thumpd1, Vars1, Chrm2,
Iqsec3, Rnf222, Ttl, Coq7, Myl12b, Shcbp1, Upk1b, Ca13, Arr3, Sipa1l2, Pcdhb14, Col27a1, Tmem190, Itgb5, Trim8, Ldlrap1, Mcm2, Sytl4, Rorc, Mogat1, Pdcd1, Rln1, Atpsckmt, Anln, Esrrb,
Pars2, ZNF275, A1bg, Abca7, Mfsd6, Rnps1, Mthfsd, Lox, Lrrc34, Slc25a31, Ctsz, Hoxb13, TAS2R7, Birc5, Tmc6, OR13C8, Cdh23, Fabp3, Dram1, Gmps, Hgsnat, Plg, Impg1, Pfdn4, Ggct,
Insl6, Tle2, Msto1, Orc3, C10ORF88, Plk3, Fgf15, Fastkd5, Arhgef12, Csdc2, Slc36a4, Phldb2, Tmed4, Sptlc3, C12ORF65, Odf4, Plaat1, Taf13, Usp50, Vasp, Pirb, Slc45a3, Rabl2, Ythdf2, Fndc8,
Ccne2, Idnk, Neu2, Apba1, Nherf2, Parvg, Shroom1, Adm, Dnajb13, Cenpq, Myom3, Klkb1, Ahnak, Sec24a, Rab30, Msh6, ZNF384, Rgs6, St6galnac4, B3gnt8, Scnn1g, Hes7, Fbln7, Foxd4, Cyth2,
Pdik1l, Glrx5, Tshz2, Tmco1, Folr2, Me2, Fbxo32, Spp1, Steap4, Slc35h1, Aldh16a1, Mark4, Grm8, Usp42, Ankrd33, Traf7, Clic6, Gsx2, C1ORF74, Glp1r, Ceacam1, Sec16b, Slc30a10, Stk11ip, Utrn,
Mgarp, Traf5, Tnfrsf21, Bend3, Clrn3, Mrap2, Mpzl2, Col18a1, Vps11, Wee2, Tanc1, Frg1, Lctl, C9ORF50, Sema3e, Eef1d, Cacng1, Prss42, Marco, Ccs, Myc, Slc28a3, Tbrg4, Cimap1d, Cdc42ep5,
Gmppa, Plek2, Zfp521, Aplnr, Gpx6, Slc6a12, Osbpl6, Esrrg, Slc6a8, Abhd11, Elof1, Nup210, Irx2, Atp8a2, Hsd17b2, Edem1, Tll1, Mpp4, Klhl32, Cfap68, Psmg2, Pdlim2, Tmcc2, Rnf41, Dnlz,
Pcbp3, Egf, Crip3, Pik3r4, Rnf115, Cdc42bpg, Ccdc18, Stat1, Tfpi, Etnk2, Frs3, Riok1, Patz1, Krt16, Med27, ZNF764, Rfc3, C16ORF52, C1galt1, Cabp7, Zfp385b, Antxr2, Slc35b2, Gsta3, Crebzf,
Rpp21, Pon3, Pknox1, Mapk1ip1l, Stxbp1, Ndst4, Qprt, Casp2, Cd53, Bpifb1, Klhl8, Frrs1, Upf2, Hgd, Slc7a6os, Zfp36, Sectm1b, Pou2af3, Aurkb, Elf4, Cetn3, Tcf19, Pttg1ip, Agap3, C1ORF233,
Rassf2, Ocm, Brca2, Pla2g4a, PIH1D3, Emp3, Dennd2c, Iqsec1, Rtn2, Hoxc4, Pcdhb16, Baz2b, Alpk3, Mab21l2, Nit2, Hdx, Krtcap2, Gls, Pglyrp2, Panx2, Tnni3, Adamts2, Scn10a, Lama1, Acrbp,
APOBEC3B

Down-regulated or lower (300):
Ltbr, Cadps2, Oprk1, Pdzrn4, Gramd4, Ly6h, Cep295nl, Naaa, Agbl5, Hhex, Lin28a, Rarres1, Cbln1, Slc16a11, Slc26a9, Nup35, Hrh3, Ndufb11, Pnma3, Pigs, Samd14, ZNF91, Lrrc8b, Atxn7, Vip,
Smarca1, Erbin, Tob1, Shisal1, Rfx4, Prkcg, Elovl7, Hk2, Galr3, Gpr83, Rxfp2, Srsf11, Cpb2, Inpp5d, Ube2e1, Afp, Msl1, Tas2r131, Rfc5, Taar9, Traip, Lyg2, Ppp1r3g, Serp2, Cux2,
Stk32a, Ascl2, Polr1f, Mpp7, Pcdh8, Limd2, Pcdhga8, Pole, Il7r, Cib1, Maoa, Il4ra, Tram1, HIST1H2BO, Lrrc23, Trem2, Tdrd6, Fxyd6, ZNF483, Chmp6, Pwwp3b, Lrguk, Cldn18, Pcdhgb5, Pcgf2,
Nwd1, Zmynd10, Nr4a3, Unc13b, Rims3, Vwa5b1, Mmp14, Pcdh20, Ar, Slc38a11, CXORF57, Nat14, Kcnk15, Kcnk5, Doc2b, Shroom4, Gnb4, Igsf9, Prss16, Scml4, Cd177, Pkd2, Astn2, Drp2, Rybp,
Tmem47, Bcor, C9ORF142, Astn1, Tmem212, Rgs13, ZNF729, Bag4, Rab3c, Cd200r1l, Ptprk, Galnt13, Gpr146, Hnrnpa2b1, Spats2l, Zfp14, Tpm3, Cacng3, Dlk2, Kcne5, Zdhhc2, Dnaaf19, Fstl4, C11ORF97, Popdc1,
C2ORF54, Hpca, Zbtb37, Pik3r6, Ccdc82, St8sia6, Rnf169, Tm4sf1, DYNLT1, Id4, Cdhr5, Ttpal, Cdh4, Tmem167, Trappc6a, Drc5, Xcr1, Srebf2, Ankrd45, Bmper, Optc, Fads2, Ubtd1, Met, Moxd1,
B9d1, Tinagl1, Necab1, Calb1, Fkbp5, Gpr26, Ttc22, Egfl7, Spock3, Plxdc2, Cgref1, Gnai2, Rnft1, Fxyd7, Kctd13, Sgcd, Tnfrsf1a, Camk2a, Or10a2, Six2, Ogfod1, Satl1, Cenpk, Surf6, Rcn1,
Ncf2, Egflam, Scube2, Ptchd3, Serpinb9, Prss46, Rpe65, Pcdha4, Six6, LOC100132146, Arhgdib, Mgat4c, Nmi, Adad1, Rdh11, Stac, Stk32c, Gria2, Zmat1, Foxc1, Sorcs2, Gnai1, Cspg4, Shisa7, Ttll8,
C3ORF70, Cnbp, Trim45, Herc6, Panx1, Arhgap27, Serpinc1, Postn, Dlg2, Tsnaxip1, Lratd1, Plekhh2, Slco2b1, Adam12, Ptbp1, Krt1, Gpr55, Ap4e1, Ppp1r17, Gpm6a, Chrna3, Unc5d, Uaca, Srrm4, Ap4s1,
Khdrbs2, Camk1, Tmem91, E2f5, Guf1, Cntn4, Cyp27b1, Ncan, Celf3, Ctsc, Raver2, Gdpd2, Cdca2, Ptov1, Synpr, Megf10, Rac3, Psme2, Adap2, Elmo2, Pcdhga9, Gabra2, Ugt1a1, Zmym6, Rnf25,
Gria1, Kcnk18, Cdc6, Syt10, Bpifc, Saxo6, Septin8, Tmem8b, Kctd16, Gins2, Raph1, Ier5l, Htra4, Lhpp, Sra1, Il27ra, S100a13, Fyb2, Cst5, Rccd1, C11ORF91, Krt4, Adam11, Klkb1, Cpne7,
Cacna1g, Cxadr, Lepr, Ptpro, Map3k15, Pcdhga7, Cyb561, Por, Tbccd1, Prag1, Hey2, Nol4, Atr, Spa17, Ajap1, Cd3d, Ager, Or6f1, Tnc, Zfp287, Malt1, Orai3, Spop, Sirpa, Psip1
